bone cell line
Homo sapiens, Harmonizome dataset TISSUES Text-mining Tissue Protein Expression Evidence Scores

Set type: tissue
Association: protein-tissue associations from automated text-mining of biomedical literature
Measurement: association by text-mining

Genes (1235):
BGLAP, PTH, ALPL, ALPG, ALPP, TP53, PTHLH, SPP1, RUNX2, TNFRSF11B, BMP2, IBSP, MDM2, BAX, MMP13, CDKN1A, VDR, CASP3, TGFB1, IGF1, FN1, MMP1, SPARC, PTH1R, ESR1,
SEBOX, CDK2, MMP2, SP7, IL1B, ANXA5, RB1, AKT1, TNFSF11, JUN, IL6, ESR2, MMP9, CDKN2A, CDK4, CCNB1, CCND1, FOS, CHEK1, CASP9, ZNF395, TNF, E2F4, IGF1R, SOST,
ATM, PLCD4, CALCA, IGFBP5, PLK1, ACP3, PHEX, CDK1, CASP8, DCN, PLAU, MET, BCL2L1, MYBL2, BMP7, NR3C1, CCR5, H2AX, CDK6, OS9, PARP1, TNFSF10, IGFBP4, TMEM243, COL1A1,
BMP4, VCL, FGF2, SOS1, IL1A, OSM, BMP1, ENDOG, TIMP1, GJA1, TERF1, BIRC5, MAPK8, TIMP2, WRN, PTGS2, BMP3, GJC1, SINHCAF, BGN, CUL1, MGAM, HIF1A, IGFBP3, ARHGAP28,
CCN1, SKP1, MMP3, SHOX, VEGFA, PRKN, CD44, HDAC9, CREB1, PDGFB, PCNA, XIAP, ERLEC1, POLI, RBL2, YY1, PLK2, ARID3A, TERT, WNT3A, CDC25B, MTOR, HRAS, NOG, ABCB1,
ATRIP, CDC34, PML, PDCD5, EGFR, TGFB2, INS, PLG, LGALS4, RLIM, DKK1, S100A4, ADCY2, DAXX, LRP5, COL2A1, NUCLEOLIN, CDC25C, MMP14, MAP1LC3C, IFI16, STAT3, FZD1, P2RY2, SOX9,
MATN3, E2F1, IGFBP6, EAPP, FASLG, MCRIP2, CXCR4, ADAMTS4, EDEM3, TCF25, ECT2, IGF2, MIR17, FGF23, ZNF668, TP53AIP1, OGN, FADD, HMOX1, CXCL12, COL1A2, ACAN, HMOX2, TSPO, BMP6,
TOP1, HNF4A, DNTT, MRE11, NFKBIA, CALCR, CCL15, ITGAV, BMI1, F2, CREBZF, GADD45A, HDAC4, PRKDC, DHFR, RASSF3, MED14, DRAM1, NLE1, DLX5, IPO8, CCR1, GC, HMGN5, NEK11,
MAPK3, H3-3B, H3-3A, XRN1, GAPDH, MTBP, TEN1, NCOA2, CABLES1, ACTG1, CEP63, DDB2, CREBBP, PHC3, UBE2M, RAD51, PPP1R26, FGF1, CTSB, MED4, INSR, CSAG1, MSX2, IFNB1, HHIPL2,
SRC, H3-7, HDAC1, DHRSX, OSR2, PHB1, AXIN2, GLB1, CTSK, CDH11, MIR32, BRCA1, CSN1S1, ACTB, PLPP2, IFITM5, UBA5, PSMD10, HAS2, USP7, CCNG1, PRR11, GLI2, PTEN, CCL8,
GHR, MYC, PRMT6, KIF25, SLC10A7, RBBP6, IGFBP2, SLC10A5, MAP3K5, CD4, EZR, EGR1, COL11A2, TUBG2, JAK2, CDH2, MED19, PIH1D1, MIR31, RAMP1, LOX, EMD, ARID4A, PARP3, CCR3,
LRRC17, XYLT1, TNFRSF10B, CNTLN, RING1, WT1, MIR133B, ALB, BUB1B, FOXR1, MTAP, MIR93, CSAG3, CSAG2, GNPDA1, LRCH1, IMPDH2, ITGA2, RAC3, PRRC2A, ROCK1, NELL1, RAC1, TNC, SSBP1,
MAZ, DNAH8, TPR, PLXDC1, POSTN, COL11A2P1, CLEC2D, PXN, NPTX2, IFT38, BECN1, ABCG2, WRAP53, GDF2, PI4KA, RPL7A, COPS3, KCNMB3, MIR100, IL11, MRFAP1, ETV4, MMP10, NEK2, MED31,
CSF2, SDC2, HEY1, DET1, NDN, HSF1, APAF1, CYC1, KRAS, CDT1, ROCK1P1, MAP1LC3B, PLCB1, CDC20, CAT, NANOG, E2F3, DGUOK, STYK1, RNF25, HSPA4, ING1, HAS3, THRAP3, NACA3P,
XYLT2, CXCL8, HES1, TRPV4, POR, ARPC5L, RPL26L1, PDE7B, RPA2, ID2, ARG2, TP53BP2, INHBE, AIFM1, KANK2, SKA2, CCL13, ZNF384, IRF8, SUMO1, BAG6, EIF2AK3, SLC2A1, MPEG1, AR,
PRAF2, ATIC, ARIH2, HIC1, CYP27B1, KAT2B, JUND, CDK9, STAT1, SOD2, TMEM11, CAMK2N1, IKBKB, NPM1, KHDRBS3, FBN1, HYAL3, GLI1, RASSF5, WNT5A, ATP6V0B, NELFA, KNG1, TUBA1A, DECR1,
XRCC1, GEMIN5, GAK, RPL23, MTA2, CALM3, CALM2, SMAD2, PPRC1, FGFR3, ZNF253, CALM1, PTN, E2F6, ADAMTS3, COQ4, TUG1, ARRB1, RUNX1, GDF10, CCL2, HS6ST3, RELA, TRIM28, EIF4EBP3,
ING4, THBS1, S100A11, ZNF43, SLCO5A1, BMP5, PHLDA2, FGFRL1, CDKN1B, MUL1, TRPM7, ELF4, AXL, ETS1, IGFBP1, CDC25A, PRAME, RNASEH2A, MRGBP, SNIP1, CDC42, IHH, IFNA1, NUDT21, CASP7,
HSD11B1, HMGB1, PLEKHG6, PGR, RGS2, GMNN, MAD1L1, RB1CC1, CREB5, AURKB, ADAMTS5, TK1, HSP90B1, FRZB, EIF2S1, RAD17, CBX8, ACTR1A, UNC50, PCCA, BUB1, COQ6, ARHGEF3, GPR162, CDH1,
FOXM1, KDM4D, PPARG, ULK1, SRPX, HIPK2, KIF11, TIMM44, PTPA, TBX5, TMC6, SKP2, P3H2, POT1, IRS1, SLC49A4, GPR15, MEPE, VIP, ARHGDIA, RALA, ARHGEF10, DDB1, PAK5, HNRNPL,
SERTAD3, CADPS2, ICAM1, XBP1, XPC, LAYN, PARG, MGP, TGFA, ARPC1A, VCP, ROS1, MMP7, CCND2, TNFAIP1, CCN2, KCNMB4, NOTCH2NLA, NOTCH2, BOC, MYEF2, RHD, VCAN, BCKDHB, YWHAG,
HDAC5, FDPS, IRS4, CALCRL, TCF12, MIR15B, RPL7P32, RPL26, RECK, DESI2, UFM1, PAFAH1B2, TRMU, SOX2, MIR223, ARHGAP31, PDGFRB, XRCC6, XPO4, ORC3, NME6, WDR45, BNIP3, FASN, BCL3,
KMT5B, COL10A1, ATP2B1, CCNA2, RLN2, MIR19A, KISS1, DKK3, PLAT, WIF1, PDE1C, HSP90AA1, CLU, ARMC10, ZEB1, CDK7, SLC10A6, NOTCH1, MDM4, MIR214, HYAL4, MAP2K3, MICB, HNRNPA2B1, TF,
KLF10, SLC5A5, MBTPS1, TFAP2A, ITGB1, SP1, NME1-NME2, HSD11B2, SCUBE3, NOS3, PRDM5, LTBP3, ZHX2, GMPR2, PROM1, BCL2L11, PDGFRA, ADRB2, NEK3, ATG14, SCN3B, GSTA3, OSTN, HSD17B4, PTGS1,
GSTA4, TOPORS, STN1, MIR192, MACC1, NR4A3, PPP1R15A, MYBPH, NR4A2, RGCC, SHARPIN, NR4A1, LIMA1, ADGRG1, CDKN2B, RAP1A, GJA3, BTK, BCLAF1, RNF31, ADAMTS9, GRIN2D, IL10RA, ZSCAN4, MAP3K7,
HSD17B6, SERTAD1, NCR1, CDK14, ACR, COQ7, TDP2, KMT5C, FIS1, MTERF1, WIPI1, AHSA1, PID1, NOL9, COQ2, STOML2, TNFAIP2, HHAT, PDSS2, ITGAE, CORIN, ITGAM, TRPM6, SPINT1, ADARB1,
S100A1, GSTA2, DHODH, AKR1C1, RENBP, FLT1, PKLR, RNF34, NUAK2, RCOR1, TIMP3, NLRP7, RASSF6, NCOA1, PKM, STC1, MYL2, SERPINB1, TPP2, TTC39A, CSN2, NFIB, MIR187, LTBP2, NFIA,
KCNA3, RBSN, ODC1, IL1RN, GPR78, CRLF1, COQ9, YAP1, RHOA, NEK8, CNMD, CARD17P, NFIC, PIK3CB, NFIX, TXN2, CRYZ, CAVIN1, BCL2, TAC3, CUX1, EFNA5, SUCLG2, TNFRSF1A, GPLD1,
HS6ST2, FKBP7, FKBP9, RXRA, TJP1, PTGIR, DR1, MFN1, RAB38, RAD50, FKBP6, ATP5PO, RGMB, PDE4C, PAM, ZNF331, NDUFS3, PDE8A, HS6ST1, FKBP3, TOP2B, UBA3, UPP1, ADAMTS1, STOM,
GABARAPL1, PRF1, PBK, PLCG2, HBEGF, GSTA1, COX4I1, FKBP1A, NDE1, JUNB, PLP2, MIR197, CNTN2, SEPTIN4, LPAR3, PPIF, FGF7, TMPRSS15, SOHLH1, SIRT3, L1CAM, LOXL4, LOXL3, ZBTB7A, LPAR5,
JAML, RHOBTB2, C1S, CD72, CBX4, NF1, SIRT1, BTG1, ARF1, BIRC2, KDM4C, CREB3L3, KIF13B, CBX2, SLC10A4, DCP1A, PRKAB1, SULF2, TOM1, PRC1, PARVA, KREMEN1, APLF, ASGR2, MKRN1,
AHCY, RNF115, DNAAF10, CDK10, LPAR4, GABPA, FLNA, MIR96, ASGR1, CTSH, SMARCAL1, PLD2, ITGA11, VAMP8, PIAS1, MAN1B1, CCL16, BAALC, NEK4, H2BC26, H2BC18, H2BC9, ENO1, PHF8, H2BC5,
CIZ1, TES, YWHAB, H2BC1, PLAAT1, MAGOH, FURIN, EGLN2, CNOT7, MIA, RPS7, FUBP1, CTNNAL1, CAPN6, ING5, SMG1, GTF2H4, KAT5, H2BC7, H2BC4, CCK, PAWR, MAGOHB, CTAG2, ANAPC11,
ZFX, RPLP2, CDK5RAP3, PI4KB, PDE7A, E4F1, TSC22D3, STAU1, TRIM9, CCR4, ADCYAP1R1, GUSB, CXCR6, CETN1, RPL35A, SUN1, RPL21, ARHGAP6, CUL7, MUS81, HOPX, SLC10A3, HSD17B1P1, CDA, EGLN3,
ATRX, DUS2, NHERF1, APRT, SEL1L, CENPA, KDR, DKK2, FOXN3, KDM3A, GP2, TRAP1, RPA1, TMSB4X, KCNMA1, TRIM22, PPP1R13B, MIR10B, GPS2, DEK, NUB1, MIR22, NMT2, XPA, PPARGC1A,
FZR1, SSR2, TUBB, GPR35, GPR85, SLC16A4, RBBP8, ADAM28, NGDN, RPAP3, FXYD6, OGG1, ZNF629, ZNF763, ZNF501, RPS24, SULF1, FOSL1, SASH1, ZNF569, UPF2, PDZD4, SATB1, SLC12A1, CCR2,
VIPR2, EP400, RALBP1, USP2, RARA, CHD1L, SLC16A3, RPS9, SBF1, ZNF44, NUTF2, RND1, RHO, PHC1, ADRM1, PYGO2, GPR132, DGCR8, ETV5, CUL4B, CDC14A, ARSI, CRADD, PTGER4, H3C7,
H3C8, H3C4, H3C12, H3C11, H3C2, PSMC5, TP73, LRP6, EEF2, ARHGEF2, SLC6A4, MTX2, NPS, MATR3, EP300, PAX3, RASIP1, ZNF436, BCL6B, TIGAR, PDE1A, DDX24, AFG3L2, NUAK1, DIAPH1,
GYPC, ELANE, CCL3L1, KIF20A, FGF12, TGIF2, HYAL2, RPL11, TNFAIP3, RTKN, TDP1, IL12RB2, PTGER2, KIF3B, RPL5, HMGB2, BLK, DOT1L, EPB41, TOPBP1, MRC2, RDX, POLM, RPL7, HSPA1B,
TRIM15, CTTN, TRIM10, H3C6, HSD3B1, M6PR, P2RY11, PPAN-P2RY11, DAAM1, HCAR1, DNM3, EPHB4, TLR4, TNFRSF25, DEFA4, RAP2A, NPY1R, CTSF, NT5C1A, PIWIL4, USP1, CAPNS1, MIR148B, RPS16, ZNF350,
AVPR2, H3C3, H3C10, FAM20C, DDX20, RACGAP1, GPX5, HAS1, SLC6A2, DHX9, NKD2, CLEC4D, KCNMB1, GPX4, DPH1, GTF2B, FAU, H3C1, ACAA2, LECT2, ATP2B3, SCO1, SLC7A5, NAT10, MYCBP,
GRK4, TRIM26, REV1, CCNA1, DAPK1, SLC67A1, SULT1A3, ARNT, IMPDH1, LDHA, LMNB1, TRIM24, RUVBL2, LIN9, TUBG1, PDE3A, GPX1, DDX6, LIMK1, CYP4B1, RECQL4, PDE4B, TBP, PPAT, HPSE,
KLF8, CFAP20, RYK, TNIP1, NCOA6, CLIC4, NCF2, IDH1, SOSTDC1, MSN, SLC7A8, FDXR, APOD, CDK2AP1, SLC4A7, LARS1, TFR2, CLIC1, CAPN1, TAC1, RPLP0, CUL2, SLBP, ENPP1, SCYL1,
MTDH, MCM2, DNM2, BCL2L2, HUS1, HGF, PLK3, PRTN3, UBE3A, BAMBI, SLC46A1, HDAC6, CIB1, PRIMA1, RAB5A, TANK, COL11A1, IKBKE, CREM, KAT7, HTT, RTN3, PHF20, SMARCA5, NCOA3,
ERVW-1, ATOH1, GDF1, STAT5B, GML, STK11, HBA1, TRADD, TINF2, ATG5, TRPV2, GNA15, NPFFR1, THRA, TOB1, NASP, FGF9, NOB1, MMP8, TRIM27, P2RY6, DKC1, LTBP1, GABRG2, UCHL1,
DFFA, DICER1, ERN1, GNA11, CRYAA, HBA2, MCM8, MORF4, GNAQ, FMN1, NR2C2, CHST2, HMGCS1, PDGFA, NLRP12, PTMS, CETN2, BCAR3, GADD45B, TENT4A, ERCC3, SRY, HDAC3, MAP4, TPPP,
MYO10, EFNB2, MYO1C, UPF1, SFN, RANGAP1, CEBPB, RIPK3, INF2, SLC34A2, MIR145, YARS1, CASP6, MCF2, IL1R2, FKBP4, SQSTM1, STAT5A, MCPH1, SELENOM, TGFB3, PTPN3, HYLS1, LOXL2, CLPB,
COL6A2, TGM2, BCAN, HSPH1, DVL3, UBE2S, USF2, GRIN3B, CCT4, MIRLET7D, MIR221, FTL, CBR1, SLC26A2, PSG5, FKBP10, SMURF2, SPON2, MYL3, ADIPOR2, SLC8A2, PMS2, XPO1, CSF2RA, DCLRE1C,
FTH1, ARR3, GCSH, MATN2, HTATIP2, COL9A1, TGFBR2, TOP3A, B3GAT2, CD9, ILK, PDE11A, CENPC, EIF2AK2, MCM7, TFAP2C, RAPH1, DDIT4, POLH, IRAK2, BDKRB1, TLN1, CUL4A, CRY1, FGFBP1,
PTBP1, RARRES2, SFRP1, MPG, GSN, SRSF2, TRIM63, EPS15, TGOLN2, HOXC6
